Organism: Drosophila melanogaster
Source: Alliance of Genome Resources curated wild-type expression (part 1 of 2)

Genes expressed here (442):
- aay: (embryonic stage 14, RNA in situ) PMID:11102367; (embryonic stage 16, RNA in situ) PMID:11102367; 5 more
- Acat2: (embryonic stage 15, RNA in situ); (embryonic stage 13, RNA in situ); 2 more
- Adck1: (embryonic stage 15, RNA in situ); (embryonic stage 13, RNA in situ); 2 more
- AIMP1 (aaRS-interacting multifunctional protein 1): (embryonic stage 16, RNA in situ); (embryonic stage 15, RNA in situ); 2 more
- Akt (Akt kinase): (embryonic stage 16, RNA in situ); (embryonic stage 14, RNA in situ); 2 more
- alpha-Spec: (embryonic stage 16, RNA in situ); (embryonic stage 15, RNA in situ); 2 more
- alphaCOP: (embryonic stage 13, RNA in situ); (embryonic stage 16, RNA in situ); 2 more
- Amph: (embryonic stage 16, RNA in situ); (late extended germ band stage, immunohistochemistry) PMID:11733051; 12 more
- ap: (embryonic stage 16, RNA in situ); (embryonic stage 13, RNA in situ); 2 more
- apt: (embryonic stage 13, RNA in situ); (embryonic stage 14, RNA in situ); 2 more
- ara (araucan): (embryonic stage 13, RNA in situ); (embryonic stage 15, RNA in situ); 2 more
- Arf6: (embryonic stage 13, RNA in situ); (embryonic stage 16, RNA in situ); 2 more
- arm: (dorsal closure stage, immunohistochemistry) PMID:14998929; (embryonic stage 12, immunohistochemistry) PMID:14998929; 5 more
- Arp1: (embryonic stage 14, RNA in situ); (embryonic stage 15, RNA in situ); 2 more
- arr: (embryonic stage 15, RNA in situ); (embryonic stage 16, RNA in situ); 2 more
- Atg13 (Autophagy-related 13): (embryonic stage 15, RNA in situ); (embryonic stage 13, RNA in situ); 2 more
- atl: (embryonic stage 15, RNA in situ); (embryonic stage 14, RNA in situ); 2 more
- Baldspot: (embryonic stage 15, RNA in situ); (embryonic stage 16, RNA in situ); 2 more
- bbg: (embryonic stage 13, RNA in situ); (embryonic stage 15, RNA in situ); 2 more
- BI-1: (embryonic stage 16, RNA in situ); (embryonic stage 13, RNA in situ); 2 more
- BicD (Bicaudal D): (embryonic stage 14, RNA in situ); (embryonic stage 13, RNA in situ); 2 more
- Blimp-1: (embryonic stage 16, RNA in situ); (embryonic stage 14, RNA in situ); 2 more
- blo: (embryonic stage 13, RNA in situ); (embryonic stage 14, RNA in situ); 2 more
- boi: (embryonic stage 13, RNA in situ); (embryonic stage 15, RNA in situ); 2 more
- bond: (embryonic stage 16, RNA in situ); (embryonic stage 13, RNA in situ); 2 more
- bou: (embryonic stage 13, RNA in situ); (embryonic stage 15, RNA in situ); 2 more
- Btk: (embryonic stage 13, RNA in situ); (embryonic stage 15, RNA in situ); 2 more
- btsz: (embryonic stage 13, RNA in situ); (embryonic stage 16, RNA in situ); 2 more
- Cad74A: (embryonic stage 14, RNA in situ); (embryonic stage 15, RNA in situ); 2 more
- Cad96Ca (Cadherin 96Ca): (embryonic stage 15, RNA in situ); (embryonic stage 14, RNA in situ); 2 more
- CalpA: (embryonic stage 13, RNA in situ); (embryonic stage 15, RNA in situ); 2 more
- capu: (embryonic stage 14, RNA in situ); (embryonic stage 15, RNA in situ); 2 more
- cbt: (embryonic stage 16, RNA in situ); (embryonic stage 14, RNA in situ); 2 more
- Ccdc85: (embryonic stage 15, RNA in situ); (embryonic stage 14, RNA in situ); 2 more
- Ccp84Ag: (embryonic stage 13, RNA in situ); (embryonic stage 14, RNA in situ); 2 more
- CD98hc: (embryonic stage 15, RNA in situ); (embryonic stage 16, RNA in situ); 2 more
- cdi: (embryonic stage 11, RNA in situ) PMID:10390152; (embryonic stage 13, RNA in situ) PMID:10390152; 1 more
- CenB1A: (embryonic stage 13, RNA in situ); (embryonic stage 14, RNA in situ); 2 more
- CG10171: (embryonic stage 14, RNA in situ); (embryonic stage 16, RNA in situ); 2 more
- CG10936: (embryonic stage 13, RNA in situ); (embryonic stage 15, RNA in situ); 2 more
- CG10939 (uncharacterized protein): (embryonic stage 15, RNA in situ); (embryonic stage 16, RNA in situ); 2 more
- CG1103: (embryonic stage 13, RNA in situ); (embryonic stage 16, RNA in situ); 2 more
- CG11069 (uncharacterized protein): (embryonic stage 13, RNA in situ); (embryonic stage 15, RNA in situ); 2 more
- CG11089: (embryonic stage 13, RNA in situ); (embryonic stage 16, RNA in situ); 2 more
- CG11151: (embryonic stage 16, RNA in situ); (embryonic stage 15, RNA in situ); 2 more
- CG11275: (embryonic stage 13, RNA in situ); (embryonic stage 14, RNA in situ); 2 more
- CG11353: (embryonic stage 15, RNA in situ); (embryonic stage 13, RNA in situ); 2 more
- CG11438: (embryonic stage 16, RNA in situ); (embryonic stage 13, RNA in situ); 2 more
- CG11790: (embryonic stage 16, RNA in situ); (embryonic stage 13, RNA in situ); 2 more
- CG12075: (embryonic stage 13, RNA in situ); (embryonic stage 14, RNA in situ); 2 more
- CG12384: (embryonic stage 14, RNA in situ); (embryonic stage 15, RNA in situ); 2 more
- CG12576: (embryonic stage 15, RNA in situ); (embryonic stage 14, RNA in situ); 2 more
- CG12581: (embryonic stage 14, RNA in situ); (embryonic stage 13, RNA in situ); 2 more
- CG1273: (embryonic stage 16, RNA in situ); (embryonic stage 14, RNA in situ); 2 more
- CG13082: (embryonic stage 16, RNA in situ); (embryonic stage 15, RNA in situ); 2 more
- CG13252: (embryonic stage 16, RNA in situ); (embryonic stage 14, RNA in situ); 2 more
- CG13300: (embryonic stage 13, RNA in situ); (embryonic stage 15, RNA in situ); 2 more
- CG13377: (embryonic stage 13, RNA in situ); (embryonic stage 15, RNA in situ); 2 more
- CG13506: (embryonic stage 14, RNA in situ); (embryonic stage 13, RNA in situ); 2 more
- CG13607: (embryonic stage 15, RNA in situ); (embryonic stage 16, RNA in situ); 2 more
- CG13631: (embryonic stage 13, RNA in situ); (embryonic stage 14, RNA in situ); 2 more
- CG13698 (uncharacterized protein): (embryonic stage 14, RNA in situ); (embryonic stage 15, RNA in situ); 2 more
- CG13875: (embryonic stage 15, RNA in situ); (embryonic stage 13, RNA in situ); 2 more
- CG14107: (embryonic stage 14, RNA in situ); (embryonic stage 16, RNA in situ); 2 more
- CG14356: (embryonic stage 15, RNA in situ); (embryonic stage 16, RNA in situ); 2 more
- CG14626: (embryonic stage 13, RNA in situ); (embryonic stage 14, RNA in situ); 2 more
- CG14636: (embryonic stage 15, RNA in situ); (embryonic stage 16, RNA in situ); 2 more
- CG14866: (embryonic stage 15, RNA in situ); (embryonic stage 16, RNA in situ); 2 more
- CG14960: (embryonic stage 15, RNA in situ); (embryonic stage 16, RNA in situ); 2 more
- CG1598: (embryonic stage 13, RNA in situ); (embryonic stage 14, RNA in situ); 2 more
- CG16786: (embryonic stage 14, RNA in situ); (embryonic stage 16, RNA in situ); 2 more
- CG17032: (embryonic stage 15, RNA in situ); (embryonic stage 13, RNA in situ); 2 more
- CG17104: (embryonic stage 13, RNA in situ); (embryonic stage 16, RNA in situ); 2 more
- CG17121: (embryonic stage 15, RNA in situ); (embryonic stage 13, RNA in situ); 2 more
- CG17124: (embryonic stage 13, RNA in situ); (embryonic stage 16, RNA in situ); 2 more
- CG17272: (embryonic stage 14, RNA in situ); (embryonic stage 13, RNA in situ); 2 more
- CG17549: (embryonic stage 15, RNA in situ); (embryonic stage 14, RNA in situ); 2 more
- CG17646: (embryonic stage 13, RNA in situ); (embryonic stage 16, RNA in situ); 2 more
- CG17786: (embryonic stage 15, RNA in situ); (embryonic stage 14, RNA in situ); 2 more
- CG18507: (embryonic stage 16, RNA in situ); (embryonic stage 13, RNA in situ); 2 more
- CG18549: (embryonic stage 14, RNA in situ); (embryonic stage 13, RNA in situ); 2 more
- CG2150: (embryonic stage 16, RNA in situ); (embryonic stage 14, RNA in situ); 2 more
- CG2812: (embryonic stage 16, RNA in situ); (embryonic stage 14, RNA in situ); 2 more
- CG31038: (embryonic stage 13, RNA in situ); (embryonic stage 14, RNA in situ); 2 more
- CG31121: (embryonic stage 13, RNA in situ); (embryonic stage 15, RNA in situ); 2 more
- CG31381: (embryonic stage 14, RNA in situ); (embryonic stage 13, RNA in situ); 2 more
- CG31559: (embryonic stage 16, RNA in situ); (embryonic stage 13, RNA in situ); 2 more
- CG31626: (embryonic stage 14, RNA in situ); (embryonic stage 16, RNA in situ); 2 more
- CG31808 (uncharacterized protein): (embryonic stage 15, RNA in situ); (embryonic stage 13, RNA in situ); 2 more
- CG3184: (embryonic stage 13, RNA in situ); (embryonic stage 15, RNA in situ); 2 more
- CG31871: (embryonic stage 16, RNA in situ); (embryonic stage 13, RNA in situ); 2 more
- CG32354: (embryonic stage 13, RNA in situ); (embryonic stage 16, RNA in situ); 2 more
- CG32473: (embryonic stage 13, RNA in situ); (embryonic stage 16, RNA in situ); 2 more
- CG33672: (embryonic stage 13, RNA in situ); (embryonic stage 15, RNA in situ); 2 more
- CG3630: (embryonic stage 15, RNA in situ); (embryonic stage 16, RNA in situ); 2 more
- CG3842: (embryonic stage 14, RNA in situ); (embryonic stage 13, RNA in situ); 2 more
- CG42268 (uncharacterized protein): (embryonic stage 13, RNA in situ); (embryonic stage 16, RNA in situ); 2 more
- CG42507: (embryonic stage 15, RNA in situ); (embryonic stage 16, RNA in situ); 2 more
- CG42673: (embryonic stage 14, RNA in situ); (embryonic stage 16, RNA in situ); 2 more
- CG42837: (embryonic stage 13, RNA in situ); (embryonic stage 15, RNA in situ); 2 more
- CG4324: (embryonic stage 16, RNA in situ); (embryonic stage 13, RNA in situ); 2 more
- CG43333: (embryonic stage 13, RNA in situ); (embryonic stage 14, RNA in situ); 2 more
- CG45064: (embryonic stage 15, RNA in situ); (embryonic stage 14, RNA in situ); 2 more
- CG45065: (embryonic stage 16, RNA in situ); (embryonic stage 14, RNA in situ); 2 more
- CG4612: (embryonic stage 13, RNA in situ); (embryonic stage 15, RNA in situ); 2 more
- CG4678: (embryonic stage 13, RNA in situ); (embryonic stage 15, RNA in situ); 2 more
- CG4702: (embryonic stage 14, RNA in situ); (embryonic stage 13, RNA in situ); 2 more
- CG4972: (embryonic stage 14, RNA in situ); (embryonic stage 16, RNA in situ); 2 more
- CG5021 (uncharacterized protein): (embryonic stage 14, RNA in situ); (embryonic stage 13, RNA in situ); 2 more
- CG5885 (uncharacterized protein): (embryonic stage 14, RNA in situ); (embryonic stage 13, RNA in situ); 2 more
- CG5928: (embryonic stage 15, RNA in situ); (embryonic stage 14, RNA in situ); 2 more
- CG6040: (embryonic stage 15, RNA in situ); (embryonic stage 16, RNA in situ); 2 more
- CG6051: (embryonic stage 14, RNA in situ); (embryonic stage 15, RNA in situ); 2 more
- CG6055: (embryonic stage 13, RNA in situ); (embryonic stage 14, RNA in situ); 2 more
- CG6398 (uncharacterized protein): (embryonic stage 15, RNA in situ); (embryonic stage 14, RNA in situ); 2 more
- CG7536: (embryonic stage 14, RNA in situ); (embryonic stage 16, RNA in situ); 2 more
- CG7675: (embryonic stage 14, RNA in situ); (embryonic stage 15, RNA in situ); 2 more
- CG7715: (embryonic stage 14, RNA in situ); (embryonic stage 16, RNA in situ); 2 more
- CG7920: (embryonic stage 14, RNA in situ); (embryonic stage 15, RNA in situ); 2 more
- CG7997 (uncharacterized protein): (embryonic stage 16, RNA in situ); (embryonic stage 13, RNA in situ); 2 more
- CG8001: (embryonic stage 14, RNA in situ); (embryonic stage 16, RNA in situ); 2 more
- CG8249: (embryonic stage 16, RNA in situ); (embryonic stage 14, RNA in situ); 2 more
- CG8303: (embryonic stage 14, RNA in situ); (embryonic stage 13, RNA in situ); 2 more
- CG8306: (embryonic stage 14, RNA in situ); (embryonic stage 16, RNA in situ); 2 more
- CG8320: (embryonic stage 16, RNA in situ); (embryonic stage 15, RNA in situ); 2 more
- CG8547: (embryonic stage 13, RNA in situ); (embryonic stage 16, RNA in situ); 2 more
- CG9302: (embryonic stage 15, RNA in situ); (embryonic stage 16, RNA in situ); 2 more
- CG9411: (embryonic stage 15, RNA in situ); (embryonic stage 13, RNA in situ); 2 more
- CG9518: (embryonic stage 13, RNA in situ); (embryonic stage 15, RNA in situ); 2 more
- CG9628: (embryonic stage 14, RNA in situ); (embryonic stage 15, RNA in situ); 2 more
- CG9691 (uncharacterized protein): (embryonic stage 13, RNA in situ); (embryonic stage 14, RNA in situ); 2 more
- CG9743: (embryonic stage 14, RNA in situ); (embryonic stage 16, RNA in situ); 2 more
- CG9747: (embryonic stage 13, RNA in situ); (embryonic stage 15, RNA in situ); 2 more
- CG9799: (embryonic stage 13, RNA in situ); (embryonic stage 14, RNA in situ); 2 more
- chas: (embryonic stage 15, RNA in situ); (embryonic stage 14, RNA in situ); 2 more
- Chc: (embryonic stage 16, immunohistochemistry); (embryonic stage 14, immunohistochemistry); 1 more
- ChLD3: (embryonic stage 15, RNA in situ); (embryonic stage 16, RNA in situ); 2 more
- Cht10: (embryonic stage 14, RNA in situ); (embryonic stage 15, RNA in situ); 2 more
- Cht2: (embryonic stage 14, RNA in situ); (embryonic stage 15, RNA in situ); 2 more
- Cog2: (embryonic stage 15, RNA in situ); (embryonic stage 14, RNA in situ); 2 more
- cold: (embryonic stage 14, RNA in situ); (embryonic stage 15, RNA in situ); 4 more
- comm2: (embryonic stage 13, RNA in situ); (embryonic stage 15, RNA in situ); 2 more
- Cont (Contactin): (embryonic stage 15, RNA in situ); (embryonic stage 14, RNA in situ); 2 more
- Coq8: (embryonic stage 13, RNA in situ); (embryonic stage 14, RNA in situ); 2 more
- cora: (embryonic stage 13, RNA in situ); (embryonic stage 14, RNA in situ); 2 more
- Cortactin: (embryonic stage 15, RNA in situ); (embryonic stage 16, RNA in situ); 2 more
- COX5B: (embryonic stage 16, RNA in situ); (embryonic stage 15, RNA in situ); 2 more
- Cpr50Cb (Cuticular protein 50Cb): (embryonic stage 15, RNA in situ); (embryonic stage 13, RNA in situ); 2 more
- Cpr56F: (embryonic stage 13, RNA in situ); (embryonic stage 14, RNA in situ); 2 more
- Cpr62Bc (Cuticular protein 62Bc): (embryonic stage 16, RNA in situ); (embryonic stage 13, RNA in situ); 2 more
- Cpr65Av: (embryonic stage 13, RNA in situ); (embryonic stage 15, RNA in situ); 2 more
- crok: (embryonic stage 16, RNA in situ); (embryonic stage 15, immunohistochemistry) PMID:20570942; 10 more
- Ctps: (embryonic stage 15, RNA in situ); (embryonic stage 14, RNA in situ); 2 more
- Cyp18a1: (embryonic stage 13, RNA in situ); (embryonic stage 14, RNA in situ); 2 more
- Cyp49a1: (embryonic stage 14, RNA in situ); (embryonic stage 16, RNA in situ); 2 more
- cysu: (embryonic stage 15, RNA in situ); (embryonic stage 16, RNA in situ); 2 more
- Cyt-b5: (embryonic stage 15, RNA in situ); (embryonic stage 16, RNA in situ); 2 more
- D19A: (embryonic stage 14, RNA in situ); (embryonic stage 13, RNA in situ); 2 more
- DAAM: (embryonic stage 13, RNA in situ); (embryonic stage 15, RNA in situ); 2 more
- dachs (dachs): (embryonic stage 15, RNA in situ); (embryonic stage 14, RNA in situ); 2 more
- Dcp-1: (embryonic stage 16, RNA in situ); (embryonic stage 13, RNA in situ); 2 more
- Delta: (embryonic stage 13, RNA in situ); (embryonic stage 15, RNA in situ); 2 more
- deltaCOP: (embryonic stage 14, RNA in situ); (embryonic stage 13, RNA in situ); 2 more
- Diap1: (embryonic stage 16, RNA in situ); (embryonic stage 13, RNA in situ); 2 more
- disco: (embryonic stage 15, RNA in situ); (embryonic stage 13, RNA in situ); 2 more
- dlp (dally-like): (embryonic stage 14, RNA in situ); (embryonic stage 13, RNA in situ); 2 more
- DnaJ-1: (embryonic stage 15, RNA in situ); (embryonic stage 13, RNA in situ); 2 more
- Doc1: (embryonic stage 14, RNA in situ); (embryonic stage 15, RNA in situ); 2 more
- Dronc (Death regulator Nedd2-like caspase): (embryonic stage 15, RNA in situ); (embryonic stage 13, RNA in situ); 2 more
- dsx-c73A: (embryonic stage 16, RNA in situ); (embryonic stage 13, RNA in situ); 2 more
- dve: (embryonic stage 12, immunohistochemistry) PMID:14998929; (embryonic stage 13, immunohistochemistry) PMID:14998929; 5 more
- dyl: (embryonic stage 15, RNA in situ); (embryonic stage 13, RNA in situ); 2 more
- E(spl)m2-BFM (Enhancer of split m2, Bearded family member): (embryonic stage 16, RNA in situ); (embryonic stage 13, RNA in situ); 2 more
- E(spl)mbeta-HLH: (embryonic stage 14, RNA in situ); (embryonic stage 13, RNA in situ); 2 more
- ed: (embryonic stage 16, RNA in situ); (embryonic stage 13, RNA in situ); 2 more
- edl: (embryonic stage 14, RNA in situ); (embryonic stage 15, RNA in situ); 2 more
- eEF1delta: (embryonic stage 16, RNA in situ); (embryonic stage 13, RNA in situ); 2 more
- egl: (embryonic stage 15, RNA in situ); (embryonic stage 13, RNA in situ); 2 more
- eIF3j: (embryonic stage 14, RNA in situ); (embryonic stage 16, RNA in situ); 2 more
- eIF4E1: (embryonic stage 15, RNA in situ); (embryonic stage 14, RNA in situ); 2 more
- elB: (embryonic stage 16, RNA in situ); (embryonic stage 13, RNA in situ); 2 more
- emei: (embryonic stage 14, RNA in situ); (embryonic stage 16, RNA in situ); 2 more
- emp: (embryonic stage 15, RNA in situ); (embryonic stage 13, RNA in situ); 2 more
- eRF3: (embryonic stage 15, RNA in situ); (embryonic stage 16, RNA in situ); 2 more
- ergic53: (embryonic stage 13, RNA in situ); (embryonic stage 14, RNA in situ); 2 more
- Est17: (embryonic stage 14, RNA in situ); (embryonic stage 15, RNA in situ); 2 more
- Ets98B: (embryonic stage 15, RNA in situ); (embryonic stage 14, RNA in situ); 2 more
- Fas3: (embryonic stage 15, RNA in situ); (embryonic stage 14, RNA in situ); 2 more
- Fatp1: (embryonic stage 13, RNA in situ); (embryonic stage 16, RNA in situ); 2 more
- Fer1: (embryonic stage 15, RNA in situ); (embryonic stage 14, RNA in situ); 2 more
- fj: (embryonic stage 13, RNA in situ); (embryonic stage 14, RNA in situ); 2 more
- Fkbp14: (embryonic stage 14, RNA in situ); (embryonic stage 13, RNA in situ); 2 more
- fkh (fork head): (embryonic stage 16, immunohistochemistry) PMID:14998929; (dorsal closure stage, immunohistochemistry) PMID:14998929; 11 more
- fng: (embryonic stage 14, RNA in situ); (embryonic stage 13, RNA in situ); 2 more
- for: (embryonic stage 14, RNA in situ); (embryonic stage 16, RNA in situ); 2 more
- ft (fat): (embryonic stage 15, RNA in situ); (embryonic stage 13, RNA in situ); 2 more
- fus: (embryonic stage 13, RNA in situ) PMID:11133153; (embryonic stage 13, RNA in situ); 3 more
- galectin: (embryonic stage 8, northern) PMID:11809773; (embryonic stage 11, northern) PMID:11809773; 3 more
- Galphaq: (embryonic stage 16, RNA in situ); (embryonic stage 14, RNA in situ); 2 more
- Gasp: (embryonic stage 15, RNA in situ); (embryonic stage 13, RNA in situ); 2 more
- Gbs-70E: (embryonic stage 14, RNA in situ); (embryonic stage 15, RNA in situ); 2 more
- gce: (embryonic stage 14, RNA in situ); (embryonic stage 16, RNA in situ); 2 more
- gcl: (embryonic stage 16, RNA in situ); (embryonic stage 15, RNA in situ); 2 more
- Gdi (GDP dissociation inhibitor): (embryonic stage 13, RNA in situ); (embryonic stage 14, RNA in situ); 2 more
- geko: (embryonic stage 15, RNA in situ); (embryonic stage 16, RNA in situ); 2 more
- Gfat2: (embryonic stage 16, RNA in situ); (embryonic stage 14, RNA in situ); 2 more
- GILT1: (embryonic stage 16, RNA in situ); (embryonic stage 13, RNA in situ); 2 more
- Gli: (embryonic stage 16, RNA in situ); (embryonic stage 15, RNA in situ); 2 more
- Glut4EF: (embryonic stage 13, RNA in situ); (embryonic stage 15, RNA in situ); 2 more
- GM130: (embryonic stage 14, RNA in situ); (embryonic stage 16, RNA in situ); 2 more
- Gmap: (embryonic stage 11, RNA in situ) PMID:16904228
- grnd: (embryonic stage 13, RNA in situ); (embryonic stage 14, RNA in situ); 2 more
- Gsc: (embryonic stage 13, in situ reporter) PMID:26053861; (embryonic stage 16, in situ reporter) PMID:26053861; 4 more
- GstE6: (embryonic stage 15, RNA in situ); (embryonic stage 14, RNA in situ); 2 more
- gukh: (embryonic stage 15, RNA in situ); (embryonic stage 13, RNA in situ); 2 more
- Hacd1: (embryonic stage 15, RNA in situ); (embryonic stage 14, RNA in situ); 2 more
- Hat1: (embryonic stage 14, RNA in situ); (embryonic stage 16, RNA in situ); 2 more
- Hex-A: (embryonic stage 13, RNA in situ); (embryonic stage 14, RNA in situ); 2 more
- HGTX: (embryonic stage 13, RNA in situ); (embryonic stage 15, RNA in situ); 2 more
- hh (hedgehog): (embryonic stage 13, in situ reporter) PMID:11959822; (embryonic stage 12, immunohistochemistry) PMID:17707365; 1 more
- hid: (embryonic stage 13, RNA in situ); (embryonic stage 14, RNA in situ); 2 more
- Hmgs: (embryonic stage 16, RNA in situ); (embryonic stage 14, RNA in situ); 2 more
- Hnf4: (embryonic stage 14, RNA in situ); (embryonic stage 15, RNA in situ); 2 more
- Hr3: (embryonic stage 15, RNA in situ); (embryonic stage 16, RNA in situ); 2 more
- Hr39 (Hormone receptor-like in 39): (embryonic stage 16, RNA in situ); (embryonic stage 14, RNA in situ); 2 more
- Hr78: (embryonic stage 15, RNA in situ); (embryonic stage 16, RNA in situ); 2 more
- hry: (embryonic stage 16, in situ reporter) PMID:28305477; (embryonic stage 12, in situ reporter) PMID:28305477; 6 more
- Hsdl2: (embryonic stage 13, RNA in situ); (embryonic stage 16, RNA in situ); 2 more
- hui: (embryonic stage 16, RNA in situ); (embryonic stage 13, RNA in situ); 2 more
- ich: (embryonic stage 13, RNA in situ); (embryonic stage 15, RNA in situ); 2 more

Structure: embryonic foregut
Foregut of the embryo.
Identifier: FBbt:00005606
Parent terms: is a foregut; is a anterior ectoderm derivative; part of presumptive embryonic/larval digestive system
Child terms with annotated genes: embryonic esophagus (200); embryonic hypopharynx (340); embryonic epipharynx (323); embryonic foregut sensory structure (43)
